# AVAR

Organism: Caenorhabditis elegans
Source: Alliance of Genome Resources curated wild-type expression

Ventral cord interneuron, synapses onto VA, DA, and AS motor neurons; formerly called alpha

Genes expressed here (95):
- acc-1 (Acetylcholine-gated chloride channel subunit acc-1;Ligand-gated ion channel 50): (Nematoda Life Stage, in situ reporter) PMID:26705699
- ace-2 (Carboxylic ester hydrolase): (Nematoda Life Stage, in situ reporter) PMID:26705699
- acr-15 (Acetylcholine receptor subunit alpha-type acr-15): (Nematoda Life Stage, in situ reporter) PMID:17081982
- acr-16 (Acetylcholine receptor subunit alpha-type acr-16): (Nematoda Life Stage, in situ reporter) PMID:17081982
- acr-18 (AcetylCholine Receptor): (Nematoda Life Stage, in situ reporter) PMID:23577128
- add-1 (Adducin-related protein 1;Class II aldolase/adducin N-terminal domain-containing protein): (Nematoda Life Stage, in situ reporter) PMID:22307086
- alr-1 (Homeobox ARX homolog alr-1): (L4 larva Ce, in situ reporter) PMID:32814896
- ast-1 (Transcription factor ast-1): (Nematoda Life Stage, in situ reporter) PMID:16584723
- avr-14 (Ig-like domain-containing protein;Neurotransmitter-gated ion-channel ligand-binding domain-containing protein): (Nematoda Life Stage, in situ reporter) PMID:37691148
- cam-1 (Tyrosine-protein kinase receptor cam-1): (Nematoda Life Stage, in situ reporter) PMID:10556063
- cank-26 (Cilia- and flagella-associated protein 157): (Nematoda Life Stage, in situ reporter) PMID:15693946
- ceh-100 (Homeobox domain-containing protein): (L4 larva Ce, expression assay) PMID:32814896
- ceh-18 (Homeobox protein ceh-18;POU domain protein): (L4 larva Ce, in situ reporter) PMID:32814896
- ceh-21 (Homeobox protein ceh-21): (L4 larva Ce, in situ reporter) PMID:32814896
- ceh-30 (Homeobox protein ceh-30): (L4 larva Ce, in situ reporter) PMID:32814896
- ceh-38 (Homeobox protein ceh-38;One cut domain family member): (L4 larva Ce, in situ reporter) PMID:32814896
- ceh-39 (Homeobox protein ceh-39): (L4 larva Ce, in situ reporter) PMID:32814896
- ceh-41 (Homeobox domain-containing protein): (L4 larva Ce, in situ reporter) PMID:32814896
- ceh-44 (Homeobox protein cut-like ceh-44): (L4 larva Ce, expression assay) PMID:32814896
- ceh-48 (One cut domain family member): (L4 larva Ce, in situ reporter) PMID:32814896
- ceh-58 (Homeobox domain-containing protein): (L4 larva Ce, expression assay) PMID:32814896
- ceh-74 (Homeobox domain-containing protein): (L4 larva Ce, in situ reporter) PMID:32814896
- ceh-82 (Homeobox domain-containing protein): (L4 larva Ce, in situ reporter) PMID:32814896
- ceh-88 (Homeobox domain-containing protein): (L4 larva Ce, in situ reporter) PMID:32814896
- ceh-89 (Homeodomain-only protein): (L4 larva Ce, expression assay) PMID:32814896
- cho-1 (High-affinity choline transporter 1): (Nematoda Life Stage, in situ reporter) PMID:26705699
- clr-1 (Receptor-type tyrosine-protein phosphatase;protein-tyrosine-phosphatase): (Nematoda Life Stage, in situ reporter) PMID:29742100
- cni-1 (Protein cornichon homolog 1): (Nematoda Life Stage, in situ reporter) PMID:24094107
- crh-1 (CREB homolog crh-1): (Nematoda Life Stage, in situ reporter) PMID:31413073
- csk-1 (Serine-threonine/tyrosine-protein kinase catalytic domain-containing protein;Tyrosine-protein kinase csk-1): (Nematoda Life Stage, in situ reporter) PMID:12527374
- dbl-1 (Protein dbl-1): (Nematoda Life Stage, in situ reporter) PMID:23019581
- dop-3 (Dopamine receptor 3): (Nematoda Life Stage, in situ reporter) PMID:33378642
- fax-1 (Nuclear hormone receptor family member fax-1): (Nematoda Life Stage, immunohistochemistry) PMID:16183052
- flp-1 (SQPNFLRF-amide): (Nematoda Life Stage, in situ reporter) PMID:9733518; (Nematoda Life Stage, in situ reporter) PMID:15236235
- flp-18 (SVPGVLRF-amide 3): (Nematoda Life Stage, in situ reporter) PMID:33378642; (Nematoda Life Stage, in situ reporter) PMID:15236235; 2 more
- flp-22 (SPSAKWMRF-amide 3): (Nematoda Life Stage, in situ reporter) PMID:15236235
- frpr-16 (G-protein coupled receptors family 1 profile domain-containing protein): (Nematoda Life Stage, in situ reporter) PMID:34465863
- frpr-5 (G-protein coupled receptors family 1 profile domain-containing protein;G_PROTEIN_RECEP_F1_2 domain-containing protein): (Nematoda Life Stage, in situ reporter) PMID:34741504
- gab-1 (Gamma-aminobutyric acid receptor subunit beta): (Nematoda Life Stage, in situ reporter) PMID:27740909
- glr-1 (Glutamate receptor 1): (Nematoda Life Stage, in situ reporter) PMID:33378642; (Nematoda Life Stage, in situ reporter) PMID:7477293; 2 more
- glr-2 (Glutamate receptor 2): (Nematoda Life Stage, in situ reporter) PMID:15371514; (Nematoda Life Stage, in situ reporter) PMID:11222641; 1 more
- glr-4 (GLutamate Receptor family (AMPA)): (Nematoda Life Stage, in situ reporter) PMID:33378642; (Nematoda Life Stage, in situ reporter) PMID:11222641
- glr-5 (GLutamate Receptor family (AMPA)): (Nematoda Life Stage, in situ reporter) PMID:11222641
- got-1.2 (Aspartate aminotransferase, cytoplasmic): (Nematoda Life Stage, in situ reporter) PMID:29649217
- gpa-14 (Guanine nucleotide-binding protein alpha-14 subunit): (Nematoda Life Stage, in situ reporter) PMID:10192394
- grk-2 (G protein-coupled receptor kinase 2): (Nematoda Life Stage, in situ reporter) PMID:28968387
- grld-1 (RRM domain-containing protein): (Nematoda Life Stage, in situ reporter) PMID:21037582
- inx-7 (Innexin;Innexin-7): (Nematoda Life Stage, in situ reporter) PMID:19621339
- kel-8 (BACK domain-containing protein;BTB domain-containing protein;Kelch-like protein 8): (Nematoda Life Stage, in situ reporter) PMID:16394099
- kvs-3 (BTB domain-containing protein): (Nematoda Life Stage, in situ reporter) PMID:33259792
- kvs-4 (BTB domain-containing protein;putative voltage-gated potassium channel subunit kvs-4): (Nematoda Life Stage, in situ reporter) PMID:33259792
- lag-2 (Protein lag-2): (Nematoda Life Stage, in situ reporter) PMID:21549604
- lgc-37 (Ligand-Gated ion Channel): (Nematoda Life Stage, in situ reporter) PMID:27740909
- lgc-58 (Ligand-Gated ion Channel): (Nematoda Life Stage, in situ reporter)
- lin-11 (Protein lin-11): (Nematoda Life Stage, in situ reporter) PMID:11546744; (L4 larva Ce, expression assay) PMID:32814896
- lin-29 (C2H2-type domain-containing protein;Zinc finger transcription factor lin-29): (adult Ce, expression assay) PMID:30599092; (L4 larva Ce, expression assay) PMID:30599092
- lin-41 (Protein lin-41): (Nematoda Life Stage, expression assay) PMID:35622497
- magi-1 (Guanylate kinase;Membrane-associated guanylate kinase, WW and PDZ domain-containing protein 2;PDZ domain-containing protein): (Nematoda Life Stage, immunohistochemistry) PMID:19242552; (Nematoda Life Stage, in situ reporter) PMID:19551147
- mps-2 (MiRP K channel accessory Subunit): (adult Ce, in situ reporter) PMID:33259792
- msi-1 (RNA-binding protein Musashi homolog 1): (Nematoda Life Stage, in situ reporter) PMID:24630719
- nhr-66 (Nuclear hormone receptor family member nhr-66): (Nematoda Life Stage, expression assay) PMID:33259792
- nhr-67 (Nuclear hormone receptor family member nhr-67): (Nematoda Life Stage, in situ reporter) PMID:19641012
- nmr-1 (LITAF domain-containing protein): (Nematoda Life Stage, in situ reporter) PMID:11545720; (Nematoda Life Stage, in situ reporter) PMID:11222641; 2 more
- nmr-2 (Ionotropic glutamate receptor C-terminal domain-containing protein;PBPe domain-containing protein): (Nematoda Life Stage, in situ reporter) PMID:11222641
- npr-4 (G-protein coupled receptors family 1 profile domain-containing protein): (Nematoda Life Stage, in situ reporter) PMID:19356718
- nsy-7 (Transcription factor nsy-7): (L4 larva Ce, in situ reporter) PMID:32814896
- pef-1 (Serine/threonine-protein phosphatase with EF-hands pef-1): (Nematoda Life Stage, in situ reporter) PMID:11312268
- pept-3 (Peptide transporter 3): (Nematoda Life Stage, in situ reporter) PMID:10734106
- pnc-1 (nicotinamidase): (Nematoda Life Stage, in situ reporter) PMID:24753121
- rig-1 (neuRonal IGCAM): (Nematoda Life Stage, in situ reporter) PMID:19341471
- rig-3 (Neuronal immunoglobulin domain-containing protein rig-3): (Nematoda Life Stage, in situ reporter) PMID:19341471
- rig-6 (Contactin rig-6): (Nematoda Life Stage, in situ reporter) PMID:19341471
- sax-3 (Protein sax-3): (Nematoda Life Stage, in situ reporter) PMID:9458046; (Nematoda Life Stage, in situ reporter) PMID:33378642
- src-1 (Tyrosine protein-kinase src-1): (Nematoda Life Stage, in situ reporter) PMID:12527374
- tax-6 (Serine/threonine-protein phosphatase 2B catalytic subunit): (Nematoda Life Stage, in situ reporter) PMID:11879652
- twk-2 (Potassium channel domain-containing protein): (Nematoda Life Stage, in situ reporter) PMID:35482723
- twk-40 (Potassium channel domain-containing protein): (Nematoda Life Stage, in situ reporter) PMID:35482723
- ubr-1 (E3 ubiquitin-protein ligase ubr-1): (Nematoda Life Stage, in situ reporter) PMID:29649217
- unc-103 (Cyclic nucleotide-binding domain-containing protein;Potassium voltage-gated channel unc-103): (Nematoda Life Stage, in situ reporter) PMID:12684455
- unc-116 (Kinesin heavy chain): (Nematoda Life Stage, in situ reporter) PMID:24360545
- unc-17 (Vesicular acetylcholine transporter unc-17): (Nematoda Life Stage, in situ reporter) PMID:26705699
- unc-29 (Acetylcholine receptor subunit beta-type unc-29): (Nematoda Life Stage, in situ reporter) PMID:23577128
- unc-3 (Transcription factor unc-3): (Nematoda Life Stage, in situ reporter) PMID:26705699
- unc-36 (Voltage-dependent calcium channel unc-36): (Nematoda Life Stage, in situ reporter) PMID:16838374
- unc-42 (Homeobox protein unc-42): (Nematoda Life Stage, in situ reporter) PMID:26705699; (Nematoda Life Stage, expression assay) PMID:34165428; 2 more
- unc-49 (Gamma-aminobutyric acid receptor subunit beta;Neur_chan_memb domain-containing protein;Neurotransmitter-gated ion-channel ligand-binding domain-containing protein;Neurotransmitter-gated ion-channel transmembrane domain-containing protein;uncharacterized protein): (Nematoda Life Stage, in situ reporter) PMID:33033264
- unc-6 (Netrin unc-6): (Nematoda Life Stage, RNA in situ) PMID:29429615; (Nematoda Life Stage, in situ reporter) PMID:8562088
- unc-7 (Innexin;Innexin unc-7): (Nematoda Life Stage, in situ reporter) PMID:32923588; (Nematoda Life Stage, in situ reporter) PMID:19621339
- unc-8 (Degenerin unc-8): (Nematoda Life Stage, in situ reporter) PMID:9010209
- unc-80 (Protein unc-80): (Nematoda Life Stage, in situ reporter) PMID:35482723
- unc-9 (Innexin;Innexin unc-9): (Nematoda Life Stage, in situ reporter) PMID:19621339
- vem-1 (Protein vem-1): (Nematoda Life Stage, in situ reporter) PMID:15483120
- wrk-1 (Ig-like domain-containing protein): (Nematoda Life Stage, in situ reporter) PMID:19341471
- zag-1 (Zinc finger E-box-binding homeobox protein zag-1): (L4 larva Ce, in situ reporter) PMID:32814896; (Nematoda Life Stage, in situ reporter) PMID:30291162
- zfh-2 (Zinc Finger and Homeobox;Zinc finger homeobox protein 4;Zinc finger protein): (L4 larva Ce, expression assay) PMID:32814896

Identifier: WBbt:0003869
Parent terms: is a lateral ganglion right neuron; is a AVA; is a head neuron; is a embryonic cell
